# PMC4471824-mmc4.xlsx-Up-Downregulated Genes-Unnamed 18

Organism: Homo sapiens
Source: Enrichr library Rummagene signatures
Set type: gene sets mined from supplementary tables of open-access papers
Resource: https://rummagene.com/

Labelled up (10):
UBE2QL1 GPR27 RAB3C BMPR1B CYP1A1 APOM GPM6B NOVA1 TMTC1 NAP1L2

Study: PMC4471824
